Organism: Homo sapiens
Source: DGIdb

Targets (4):
- FEN1 (flap structure-specific endonuclease 1): DTC
- IDH1 (isocitrate dehydrogenase (NADP(+)) 1): DTC
- RAD52 (RAD52 DNA repair protein): DTC
- SMAD3 (SMAD family member 3): DTC

Compound: GNF-PF-2713
